Organism: Homo sapiens
Source: ChEA3 tissue library, heart
Content: genes co-expressed with the factor in samples of this tissue

Co-expressed genes (300):
IFNAR2, IDS, CASP1, FGF14, CCDC32, LAP3, RHBDL2, RP11-568K15.1, HSPA12A, PRKG1, RGS5, SCN3A, SEC16B, JAKMIP3, HNRNPCP7, ITPRIPL2, BP-2189O9.2, RP11-295P9.13, ZRANB1, SYNM, CCPG1, MALL, CD33, VDAC1P8, AP4B1,
ZFP41, RP11-822E23.6, SLC30A5, OAS1, SPAAR, RP4-631H13.6, LGALS9, KIAA0040, FAM91A1, RP11-419C5.2, SEC22B, ROCK1, CTD-3088G3.8, AC025335.1, RRN3P2, TLR2, UBE2Q2P1, FLG, PTCHD3P1, RP11-381O7.3, RNASE4, TIRAP, PDXDC2P, HCG9P5, AF011889.5,
BEND3P1, FBXW10B, ADAM21, SCIMP, ZFP92, ZNF137P, PSMB9, PDPK1, VXN, FAM182B, OR2A9P, RP11-903H12.5, ABCB1, RP11-236F9.2, LRRC77P, RP11-848P1.9, PKD2L2, BP-21264C1.1, RP4-777O23.3, REP15, SLC24A4, CBR3, RRN3P3, NINJ2, C10orf143,
SULT1A3, NT5C1B, RP11-65B7.2, GBP5, ANKRD20A8P, AC007283.4, CCDC200, BX004987.1, LINC00674, PRR34, HSD17B13, PCED1B, SLC50A1, AGAP6, RP11-141C7.2, LMLN, RPL23AP87, RP11-96C23.11, ZNF337, RP11-507M3.1, RPL23AP64, UCHL3, ZNF550, SLC25A51, HLA-L,
ZFAT, TSTD3P, ZNF341, IL2RA, THTPA, LILRA6, RP11-574E24.3, CC2D2B, AC093642.5, GBGT1, CD38, POLDIP2, AC023908.1, PINK1, RP11-611O2.3, GS1-114I9.3, RRN3P1, RP11-697N18.3, RP11-467J12.4, STON1-GTF2A1L, TPTEP1, BEND3P3, ATOSA, TANGO6, RP11-106M3.2,
CALM1, RP13-33H18.1, RAET1G, CTXND1, FLRT1, DYNLT5, CTB-167G5.6, CD48, GXYLT1P4, UBXN8, ADAM20P1, MBL1P, TRHDE, RP11-113D6.10, SIGLEC11, KIZ, GPS2, YTHDF3, BMS1P3, TRAF3IP3, AC108938.5, RPL23AP53, MOSMO, HCG27, FTCDNL1,
POLR1HASP, RP11-755J8.1, PDXDC1, NUDT3, ZNF883, IQSEC3, RP11-184J23.2, AC068279.3, CSPG4P5, MICE, RPS4XP16, BPI, SDHAP1, VPS11, RPL23AP32, PSCA, CSPG4P13, AC097374.2, GLUD1P3, PFN1P6, PPIEL, APBB1IP, ZPR1P1, TP53TG3D, AC010547.9,
SRARP, ARMH1, PIK3R6, PABPC1P4, FUT4, GJA9, CELF6, CCDC192, CH17-13I23.3, TMED6, C1QTNF9, AL135791.1, LRRC37A6P, BMS1P8, MPEG1, BMS1P22, C1QTNF9B, NOL12, UBE2U, ZNF536, CD27, SAA2, H2BP1, ADAM20, PLGLB2,
FCGR1A, FCGR1BP, APOBEC3A, RP11-182J1.14, RAB44, ABHD16A, LINC02881, LA16C-306E5.2, SLC22A4, KCNE3, CSPG4P11, PZP2P, DISC1, GUCY2C, AC009120.3, RPL23AP1, FSIP1, ADAP2, SIGLEC16, CPO, CATSPERB, OR7E47P, INCA1, ANKRD20A17P, RP11-497H16.7,
OR2C3, RP11-111F5.5, ZNF512, AC004381.8, HCAR2, SUGT1, AGAP10P, GANC, KRT18P34, AKR1C8, RP11-506K19.1, LMO7DN, CTB-75G16.1, UBE2L2, GOLGA8M, TRDC, SLC68A1, ANKRD20A5P, NBEAP1, ADIRF, PGCKA1, LINC03124, ZNF839P1, CICP16, LRTM3,
RP11-50E11.2, TICAM2, FAM231D, OR8T1P, ADAMTS7P4, RP11-134G8.6, ANKRD20A3P, ZNF23, PIGB, RPS9P1, RP11-274B21.13, LASP1NB, RNASE2, SLC16A6, NFATC3, RAB28P5, BCORP1, SUGT1P3, RP4-803A2.2, AC156455.2, XXBAC-BPG181B23.6, KRTAP5-2, RP11-55J15.2, AGAP12P, PRPF18,
SLC25A18, INTS12, SLC25A1P5, IDSP1, RP11-6L6.2, PTPN22, TNF, CALHM6, SUGT1P1, MIPEPP3, RP11-848G14.2, C3orf86P, BLNK, UHRF2P1, BMS1P4, CT62, PDZK1P1, BP-2171C21.2, PPP1R42, GHRL, RP4-614O4.11, RP11-1223D19.2, WFIKKN2, PPP1R2, RP11-104G3.2

Transcription factor: SP110 (SP110 nuclear body protein)
